Organism: Homo sapiens
Source: Rat Genome Database disease ontology annotations
Evidence codes: IAGP association of genotype and phenotype; ISS sequence or structural similarity

Genes annotated directly (1):
- DRC4 (dynein regulatory complex subunit 4): IAGP from ClinVar; IAGP from OMIM; IAGP from ClinVar PMID:16199547; 7 more

Disease: primary ciliary dyskinesia 33
A primary ciliary dyskinesia that is characterized by autosomal recessive inheritance with recurrent upper and lower respiratory infections and has material basis in homozygous mutation in the GAS8 gene on chromosome 16q24.
Identifier: DOID:0110619
Synonyms: CILD33; CILIARY DYSKINESIA, PRIMARY, 33, WITHOUT SITUS INVERSUS; GAS8-RELATED DISORDER
Parent terms: is a primary ciliary dyskinesia
